TG(15:0/22:0/20:2n6)
Homo sapiens, Harmonizome dataset HMDB Metabolites of Enzymes

Link: http://www.hmdb.ca/metabolites/HMDB43121
Set type: metabolite
Association: protein-metabolite associations by manual literature curation
Measurement: association by literature curation

Genes (34):
APOA1, APOA4, APOA5, APOB, APOC3, APOE, CD36, CEL, CES1, CETP, CPT1A, CPT1B, CPT2, DGAT1, DGAT2, LIPA, LIPC, LIPE, LIPF, LIPG, LPL, MGLL, MOGAT1, MOGAT2, MOGAT3,
MTTP, P4HB, PLB1, PNLIP, PNLIPRP1, PNLIPRP2, PNPLA3, PNPLA4, SLC27A1
